Organism: Homo sapiens
Source: Harmonizome dataset GO Biological Process Annotations
Set type: biological process
Association: gene-biological process associations from curated gene annotations
Measurement: association by literature curation

Genes (10):
AADAC, ABHD5, APOA1, APOA5, APOC2, APOC3, GPLD1, PIK3CG, PLIN5, PNPLA2

Set: regulation of triglyceride catabolic process
Any process that modulates the frequency, rate, or extent of the chemical reactions and pathways resulting in the breakdown of triglyceride. (Gene Ontology, GO_0010896)
Link: http://amigo.geneontology.org/amigo/term/GO:0010896
